phenylpyruvate tautomerase activity
Homo sapiens, Gene Ontology annotations

Catalysis of the reaction: keto-phenylpyruvate = enol-phenylpyruvate.

Identifier: GO:0050178
Synonyms: phenylpyruvate keto--enol tautomerase activity; phenylpyruvate keto-enol-isomerase activity; phenylpyruvic keto--enol isomerase activity
Parent terms: is a intramolecular oxidoreductase activity, interconverting keto- and enol-groups
Aspect: molecular function
Evidence codes: EXP inferred from experiment; IBA biological aspect of ancestor; IDA direct assay; IEA electronic annotation

Genes annotated directly (3):
- DDT (D-dopachrome tautomerase): enables, IDA (has input (4-hydroxyphenyl)pyruvic acid) PMID:21817065; IBA
- DDTL (D-dopachrome tautomerase like): enables, IBA
- MIF (macrophage migration inhibitory factor): enables, EXP PMID:11439086; IDA PMID:16285950; IDA (has input (4-hydroxyphenyl)pyruvic acid) PMID:21817065; IEA; 1 more
